Transcription factor: SOX14 (SRY-box transcription factor 14)
Species: Homo sapiens
Database: ChEA3 tissue library, muscle
Content: genes co-expressed with the factor in samples of this tissue

Co-expressed genes (300):
RP11-500M10.1, REN, HTR1E, SLITRK3, CRYGEP, ALOX15, CRHBP, KDR, GFRA3, DIO3, NDNF, VN1R46P, FERD3L, TLX1, RP11-745A24.3, CYSLTR2, EVX2, NTRK2, THSD7B, UNC5A, PAX2, DSC2, AC009014.3, FOXP4, SEZ6L,
KIF26A, SALL4, IGLON5, UNC5C, FIGNL2, SALL3, MMP28, EFNA2, RERG, AKAP4, APCDD1, SYT10, FGFR2, CELSR3, NLGN4X, FREM1, CARTPT, RP11-98L5.4, SLC22A2, CCDC178, TDO2, SULT1C4, DSG2, TLE3, PELI1,
CYB5A, LIN28A, PLPPR5, F2RL1, AF146191.8, HOXD12, GNPATP, GULP1, GAD1, PRMT2IP, LIMD2, CDH10, IGDCC3, NRG3, STRA6, KCNQ2, SELENOV, LIN28B, RAB3C, TSHZ1, ZIC3, IGFBP3, ELFN1, ENTREP2, LINGO2,
LIM2, CBX2, DPPA2, FAM110B, TSPAN18, SH3BP1, COX6CP7, MERTK, MDFI, FAM163B, PHB1P17, TBX4, SLC18A1, ARID3A, TENM4, N4BP2, RP11-84C10.1, TRIM71, RP11-726G23.2, LSP1P2, RP13-150K15.1, BHLHE23, LRRC72, WDR86, MCHR1,
HOXB13, SERPINB9, FLI1, ADAMTS20, CYP2A13, TSPAN11, MEST, SFRP2, LAMC3, ARHGEF3, EVX1, TBX3, FBN3, MYO6, FAM163A, SSC4D, IGF2BP1, AFAP1L2, CRIPTOP7, BAMBI, LRFN5, HOXD11, INAVA, KRT8P21, LYN,
TIAM1, MEIS3P2, HIC2, MAML3, RP11-475D10.5, RP11-736N17.11, CRB2, EBF4, TPRX1P1, SOX4, CYP26A1, SP6, PLEKHA8, CST9LP2, SEPTIN6, E2F5, KDM2B, KDM5B, RP11-782K4.1, RCOR2, EFNA3, FNDC3CP, BMF, TRIM77, TRAPPC13P1,
ELOVL2, SNCAIP, GALNT8, CDX2, APBA2, ADARB2, CCN4, MTA3, RP11-478H13.4, BPNT2, NHLH2, MSANTD3-TMEFF1, TMEFF1, SINHCAF, RP11-185O21.1, FOXA3, RAB19, DPP10, ROBO2, CLIP2, CNTNAP2, EFNA4, SEPTIN14P17, DMRTC1, MDK,
SHC2, BARX1, B4GALNT4, RPP25, BAHCC1, LHX1, EPO, RSPO2, SLC2A1, PHF21B, SLC39A2, TGIF2, CHSY1, TNC, HOXB8, CTBP2, BANF1P2, PRAC2, PRTG, MEX3A, HMX1, ZNF726, LHX8, ASXL3, ARID3B,
ETS1, DASS-312M4.10, KIF5C, EFNB1, JPH3, AZGP1P2, GABRA2, ARHGAP28, COLEC12, LEF1, PLPPR3, RP11-106M3.5, ADCY8, NINL, NR0B1, BLMH, ZBBX, AC078899.4, CD24, GATA3, GRIN2D, LINGO1, APAF1, RP11-56B16.2, HUNK,
DLG4, GPR63, RP11-144A16.3, KLF3, COL26A1, DNMT3B, ALX1, INPP5F, GPC6, CPNE2, OTX2, BIK, ENTPD3, PAQR8, TRAV8-3, BST2, SULT4A1, C2orf72, FEV, RP11-1H8.6, OR5AO1P, TEK, RP11-959F10.6, PIP5K1P2, BEND4,
POU3F4, NOL4L, C19orf84, EPHB2, FSCN1, PDZD4, RSPO4, PTCH1, KRT19, ARHGEF16, GUCA1A, C1QTNF6, ETV3, ZBTB34, KCNMB4, P2RY1, PITX2, NRP2, GLDCP1, LOC401913, KCTD12, RP13-346H10.2, ZNF74, PRCP, IL2RB,
DLK2, RP11-265D20.1, VANGL2, RP11-378I6.2, MACROH2A2, DEFB115, MAP4K2, ARSL, AZU1, GNG8, DPY19L3, LYZL1, RP5-1155K23.4, NYAP1, ASGR1, RP11-361A23.2, FOXO3B, EPHB4, NUDT10, NET1, AC026369.1, CTC-429C10.7, CDC42BPG, BRWD3, ESPN
